regulation of dna-dependent dna replication
Homo sapiens, Harmonizome dataset GO Biological Process Annotations 2015

Any process that modulates the rate, frequency, or extent of DNA-dependent DNA replication, the process in which new strands of DNA are synthesized, using parental DNA as a template for the DNA-dependent DNA polymerases that synthesize the new strands. (Gene Ontology, GO_0090329)

Link: http://amigo.geneontology.org/amigo/term/GO:0090329
Set type: biological process

Genes (34):
- ILKAP (ILK associated serine/threonine phosphatase)
- DBF4B (DBF4B-CDC7 kinase regulatory subunit)
- SMC1A (structural maintenance of chromosomes 1A)
- CHEK2 (checkpoint kinase 2)
- PID1 (phosphotyrosine interaction domain containing 1)
- E2F7 (E2F transcription factor 7)
- CDT1 (chromatin licensing and DNA replication factor 1)
- ZRANB3 (zinc finger RANBP2-type containing 3)
- CDK2 (cyclin dependent kinase 2)
- BLM (BLM RecQ like helicase)
- ATRX (ATRX chromatin remodeler)
- NBN (nibrin)
- STOML2 (stomatin like 2)
- TERF1 (telomeric repeat binding factor 1)
- LIG3 (DNA ligase 3)
- BMP6 (bone morphogenetic protein 6)
- BRCA2 (BRCA2 DNA repair associated)
- MRE11 (MRE11 double strand break repair nuclease)
- BMP4 (bone morphogenetic protein 4)
- INO80 (INO80 complex ATPase subunit)
- TICRR (TOPBP1 interacting checkpoint and replication regulator)
- CDC7 (cell division cycle 7)
- CDK9 (cyclin dependent kinase 9)
- TIPIN (TIMELESS interacting protein)
- STAG2 (STAG2 cohesin complex component)
- WIZ (WIZ zinc finger)
- SENP2 (SUMO specific peptidase 2)
- SMC3 (structural maintenance of chromosomes 3)
- LONP1 (lon peptidase 1, mitochondrial)
- TERF2 (telomeric repeat binding factor 2)
- WRNIP1 (WRN helicase interacting protein 1)
- FBXW7 (F-box and WD repeat domain containing 7)
- E2F8 (E2F transcription factor 8)
- BMP5 (bone morphogenetic protein 5)
